TIGD3 (tigger transposable element derived 3)
Homo sapiens, ChEA3 tissue library, pancreas

Content: genes co-expressed with the factor in samples of this tissue

Co-expressed genes (300):
RPS2P6, RPL35P1, RP11-364L4.1, RP11-324J13.1, ATOH7, RP11-122G18.7, RP11-778D9.4, CTD-2184D3.1, PXMP2, RPSAP19, RP11-192C21.1, EEF1GP2, FAM86C2P, AC009245.3, PPIAL4C, AC005363.9, RP11-745A24.2, RP11-36C20.1, RPL13AP20, PTMAP5, RPS15AP1, RPL5P12, RPL36AP40, SIRT4, RP4-595K12.2,
RPS2P35, SAC3D1, RP11-170M17.2, RP11-543B16.1, AB019441.29, RPL31P12, HMGN2P17, RPL21P116, RP11-140L24.3, RP11-314A20.1, RPL9P3, RP11-113C12.2, RPS3AP47, RP11-215A21.2, RP4-612B15.2, RP11-26H16.1, NBEAP3, RP11-159H3.1, ALG1L9P, LDHC, RPL13P2, NUDT8, AP000797.1, RP11-92K2.2, RP11-325P15.2,
CTC-550B14.1, RPS3AP44, PARS2, DDX28, CTD-2086L14.1, RP11-266L9.4, EMC8, RPSAP4, RPL18AP3, RPL13AP3, RPL17P45, YARS2, RP11-6K23.1, EEF1B2P3, TAS2R31, RPSAP3, C11orf65, AC006386.1, AC012005.1, RP11-48B14.1, RPLP2P1, RP5-827C21.1, RP5-1065J22.4, RPL9P18, RP11-16L9.1,
RP11-20O24.4, RPL23AP65, RP13-824C8.2, RP11-436J20.1, NUDT17, RP11-466F5.3, RP11-448G4.2, RP11-302B13.1, WRAP53, RPL36AP21, RPS2P24, FCRLB, RPL6P25, RP11-452G18.2, RPL15P18, RP11-81A22.5, EIF5AL1, RP11-244J10.1, RPL9P32, RPL15P2, EIF4A1P9, EPHX4, RPS27P23, RP11-1O7.1, RP11-195C7.2,
RP11-296A18.5, RPL7P9, RPL5P10, RP11-107F6.4, RP11-405L18.4, RPL21P12, RPL17P37, ZNF771, RP11-58A11.2, U40455.1, RP11-571F15.3, DBIL5P, PIPSL, DHRS4L1, PDCD5P1, TEX12, RPS13P2, AC073072.7, RPL5P22, RPUSD2, MISFA, RPL36AP39, RPS2P48, RP11-592N21.1, VMO1,
GSTO3P, RPS3P6, AC017079.4, ELP5, NACAP2, BMS1P15, AC007279.2, RPL23AP16, NOB1, RP11-325E5.4, HSPE1P8, RP11-382N13.1, RP11-81A1.3, AFG2B, CTD-2349P21.1, RPS15AP40, C1QTNF9B, LA16C-60G3.6, FAUP1, EEF2KMT, RP11-302I18.1, RP11-983G14.3, RP11-389O22.5, RP11-435P24.2, TOE1,
RPS3AP12, RPL27AP, RP11-796G6.1, RPL7P44, AP002381.2, RP11-25H11.1, CENPS-CORT, RPS15AP24, AC104634.3, MAD2L2, ULK4P1, RP11-333A23.2, RPL5P28, MRPS21P2, HMGB1P13, RP11-671E7.1, RP11-553N16.1, RP11-624L12.1, ALKBH2, RPL7AP8, RPL5P5, RP11-227H15.7, RPL5P27, RP11-112J1.1, ARL6IP1P3,
AC111155.1, AC092610.12, TMEM240, RP1-177A13.1, H3-5, THAP11, RPL32P28, RP11-203F10.6, RPL23AP89, RP5-864K19.6, RP11-1072C15.1, NME2P1, DUS2, FAM24B, RPS2P52, RPL23AP58, RP11-578F21.3, RP11-69M1.4, RP11-118F2.2, NACAP7, RP11-25I15.1, KB-1683C8.1, TMEM121, AC133551.1, RP1-140K8.2,
EEF1GP5, ZNF485, HYLS1, RP4-575N6.2, RP13-15M17.1, RPL21P132, PTMAP4, EEF1GP4, RP11-587D21.1, RP11-108B14.4, ATP5MC1P7, COX8C, RPL14P1, RP11-69L16.5, RP11-415I12.1, ALG10, KRT18P59, RP3-445O10.1, RPS17P2, AC025750.5, NHP2P1, SRP54-AS1, RP11-254G11.1, NACAP5, RPL21P112,
EIF4A1P13, RP4-612B18.1, RPL12P6, ATP5PDP1, TSACC, RP11-96L14.7, RPL22P11, GSTP1P1, RPL12P8, NRL, RPL13P6, RP11-85G20.1, FRMD8P1, CKLF-CMTM1, INCA1, RP11-277B15.1, RP11-793K1.1, RP11-7D5.2, TAS2R14, NPM3, NUTF2, MRPL11, FAAHP1, RPL15P20, RPL5P15,
CFAP144, RP11-353H3.1, RP11-627K11.1, RPL17P44, RPS15AP38, TUBB4BP3, TRMT112P6, RP11-851M3.1, NUFIP1, C1QL4, CTD-2311A18.1, RPL13AP2, RP4-706A16.3, RPS2, TAF5, RP11-366M4.2, RPEL1, RP11-175E9.2, RPL34P1, RPL5P3, PPIH, AC093698.1, RPL7AP58, RP11-458I7.1, RP11-90E9.1,
PIH1D2, RITA1, BTF3P11, HSPE1P1, FHP1, RPL21P5, RPL11P5, TMEM52, RPL5P7, RP11-345J13.1, SEPTIN7P9, IGBP1P1, RPS19P3, RPSAP17, TAF1A, RP1-228H13.1, RP11-183G22.1, RPS7P4, HSPE1P2, ARL6IP1P2, RP11-397E7.1, RPS15AP17, AC096649.1, RPL6P30, RPL21P7
